Gene list: NCIH1836
Species: Homo sapiens
Database: Harmonizome dataset CCLE Cell Line Gene CNV Profiles
Description: disease: carcinoma; classic small cell lung cancer (Cell Line Ontology, CLO_0008022)
Set type: cell line
Association: gene-cell line associations by copy number variation of gene across cell lines
Measurement: copy number variation by microarray

High copy number (775):
EPHA10 LRRC8E MAP2K7 CDCA8 AIRIM FGF14 TFDP1 PLA2G2A PLA2G2D PLA2G2C UBXN10 PLA2G2F PLA2G5 ACTL8 IGSF21 AKR7A3 LOC100506730 MRTO4 SLC66A1 EMC1 AKR7A2 PAX7 KLHDC7A MIR4695 ALDH4A1
TAS1R2 ARHGEF10L C1QTNF7 SOD3 SLFNL1 SCMH1 SLFNL1-AS1 CTPS1 CPEB2 CPEB2-DT HTR6 OTUD3 PLA2G2E NBL1 MICOS10 MICOS10-NBL1 RNF186 TMCO4 CAPZB CACTIN SMIM24 FZR1 CACTIN-AS1 TBXA2R GIPC3
DOHH TEKTIP1 MFSD12 HMG20B PIP5K1C ZFR2 TJP3 DAPK3 MIR637 EEF2 SNORD37 MATK APBA3 RAX2 MRPL54 NMRK2 ATCAY ZBTB7A PIAS4 UBR4 AKR7L KCNQ4 MACF1 CITED4 PGLYRP2
ZBED11 CD38 BST1 FBXL5 FGFBP1 FGFBP2 TAPT1 TAPT1-AS1 CC2D2A FPGT-TNNI3K TNNI3K EFNA2 FAM174C TLE6 ZNF554 ZNF555 DIRAS1 SLC39A3 SGTA THOP1 ZNF556 GNA15 S1PR4 ZNF77 ZNF57
TLE5 GNA11 TLE2 NCLN POLRMT HCN2 FGF22 RNF126 BSG CYP4F22 NFIC CELF5 MISP PALM PPIEL NFYC SNORA55 PABPC4 SF3A2 PLEKHJ1 MIR1227 MIR4321 AMH JSRP1 PEAK3
OAZ1 GAMT DAZAP1 PCSK4 REEP6 ADAMTSL5 PLK5 C19orf25 MBD3 MEX3D APC2 SH2D3A TRIP10 GPR108 IGSF9B SLC25A41 GTF2F1 ACER1 KHSRP MIR3940 CLPP PSPN ALKBH7 UQCR11 TNFSF9
TUBB4A CD70 C3 TNFSF14 SLC25A23 ARHGEF7 IFFO2 ANKRD10 PRECSIT CIRBP-AS1 CIRBP GZMM PRSS57 FSTL3 CDC34 MUM1 C2CD4C TINCR SAFB2 SAFB SHC2 DEFB115 DEFB116 SIRT6 CREB3L3
MAP2K2 CLRN2 QDPR TPX2 MYLK2 FOXS1 TTLL9 DUSP15 DCAF16 NCAPG MED28 FAM184B LSM7 LINGO3 EPHB1 PTPN11 BMP8A DOT1L PLPP2 ATP8B3 NDUFS7 RPS15 MIER2 GADD45B TIMM13
LMNB2 TMPRSS9 SPPL2B LDB2 NFXL1 CORIN CRB3 BTBD2 NRTN MICOS13 ZNRF4 RPL36 HSD11B1L REM1 LINC00028 DEFB123 DEFB122 DEFB121 DEFB119 DEFB124 DEFB118 PRR22 DUS3L TCF3 ABHD17A
NDUFA11 LOC100128568 VMAC CAPS RANBP3 CSNK1G2-AS1 LONP1 ADAT3 SCAMP4 RFX2 ANKRD24 KLF16 BCL2L1 COMMD8 LCORL ARHGAP45 POLR2E GPX4 GRIN3B TMEM259 CNN2 WDR18 SBNO2 MIR4745 MIR3187
PTBP1 PLPPR3 ELANE CFD AZU1 PRTN3 PPT1 HEYL NT5C1A MCTS2 HM13-AS1 MIR548O2 ID1 MIR3193 HM13 COX4I2 GABRA4 COX7B2 REXO1 MIR1909 LOC100288123 KISS1R CTXN1 TGFBR3L TIMM44
SNAPC2 FUT3 FUT5 PROM1 FUT6 PACRGL LINC01085 SLIT2-IT1 PTPRS MIDN ATP5F1D ACSBG2 CSNK1G2 EBI3 CBARP STK11 ANAPC4 KIF16B ZCCHC4 SLC34A2 IZUMO4 AP3D1 MOB3A MIR4275 TBC1D19
STIM2 ABCA7 ARID3A VAV1 CCKAR RBPJ R3HDM4 ONECUT3 LAP3 CCL25 ELAVL1 MLLT1 TPGS1 MKNK2 MADCAM1 HSP90AB2P CIMAP1D PHOX2B CATSPERD LINC01096 LINC01097 NKX3-2 MIR5091 RNU6-53P ATP10D
RPS28 NDUFA7 FSD1 SHD TMIGD2 MPND STAP2 YJU2 SH3GL1 MIR4747 CLEC4G CD209 CLEC4GP1 CLEC4M LOC100128573 PEX11G SAXO5 UHRF1 HPCAL4 EVI5L FLJ22184 LYPLA2P2 CAP1 DHX15 MIR573
PPARGC1A MED16 KDM4B CERS4 MIR218-1 FBN3 OTOR SNRPB2 LOC100505912 LIMCH1 DENND1C RAB28 COL4A2-AS1 MIR4746 UBXN6 CHAF1A PLIN4 HDGFL2 DPP9 COL4A2 DPP9-AS1 KCNIP4-IT1 BOD1L1 ADGRA3 GNG7
FCER2 PCP2 PET100 XAB2 CAMSAP3 ZNF358 MCOLN1 GBA3 BMP8B MFSD2A PPIE OXCT2 PNPLA6 GABRB1 TMEM201 UCHL1 TICAM1 MIR7-3HG MIR7-3 SHISA3 FEM1A FLJ25758 ADGRE4P COL4A1 FIP1L1
MIR34A ARRDC5 PLIN3 LRG1 PLIN5 GABRG1 RETN STXBP2 MCEMP1 TRAPPC5 ARHGEF18 GPR157 GABRA2 BEND4 LNX1-AS1 SEMA6B ADAMTS10 ADGRE1 MARCHF2 HNRNPM TRIT1 PIK3CD-AS1 APBB2 SLC2A5 SLC2A7
INSR GRXCR1 RAB11B-AS1 ANGPTL4 MIR4999 MBD3L2 MBD3L3 MBD3L4 MBD3L5 ATP8A1 ZNF557 RAB11B CA6 ACTL9 MYO1F ZNF414 PRAM1 MYCL PIK3CD CD320 LNX1 LNX1-AS2 TMED1 MIR4748 MIR199A1
C19orf38 ZNF559-ZNF177 OR7E24 ZNF559 ZNF177 ZNF699 OR7D4 ZNF266 OR7D2 MBD3L1 MUC16 ZNF558 ZNF317 NR3C2 OR2Z1 TIPE1 MYDGF GNPDA2 GUF1 YIPF7 TMTC2 LINC02249 YIPF2 TIMM29 CARM1
OR7G3 OR7G1 OR7G2 OR1M1 ILF3-DT ZNF121 ZNF561 ZNF561-AS1 ZNF562 SAMD1 PRKACA LOC113230 MIR1238 ATG4D RLN3 GRTP1 LAMP1 CUL4A DCUN1D2 SLC9D1 RPL21P44 CHIC2 SPMAP2 MIR638 QTRT1
ILF3 SLC44A2 DNM2 ZNF812P FBXL12 ZNF846 UBL5 PIN1 ZNF560 ENO1-AS1 ENO1 LOC157273 VAX2 ASF1B PALM3 IL27RA CDKN2D KRI1 AP1M2 PPP1R3B ADPRHL1 MCF2L-AS1 MBNL2 ZNF426 POU1F1
CHMP2B MIR4795 SMARCA4 SPC24 ADGRL1 LOC100507373 PROZ F7 F10 SOWAHB DCAF15 RFX1 CCNI SEPTIN11 PCID2 NDUFB7 MIR639 DNAJB1 TECR KEAP1 CLEC17A KCTD8 STBD1 RDH8 SHFL
COL5A3 C3P1 OLFM2 SLIT2 PLPPR2 SWSAP1 RAB3D CCDC159 TMEM205 MIR4450 LDLR LINC00359 ZNF490 PODNL1 S1PR5 CCNG2 GIPC1 PTGER1 HEATR4 SNORD105B SNORD105 EIF3G P2RY11 PPAN PPAN-P2RY11
ANGPTL6 MIR4322 DNMT1 S1PR2 MRPL4 ICAM1 ICAM5 ICAM4 OR7C1 ZNF333 OXGR1 ACP5 ZNF653 ZNF627 CNN1 ELOF1 ODAD3 ELAVL3 PRKCSH ECSIT RGL3 EPOR OR4F17 GAS6-DT GAS6
CC2D1A TSPAN16 OR7A17 ZGLP1 FDX2 RAVER1 CDC37 MIR1181 SLC25A33 OR7A5 OR7A10 ADGRE2 ZNF763 ZNF433 ZNF625 ZNF844 ZNF878 ZNF136 SCARB2 FAM47E-STBD1 FAM47E ZNF791 PKN1 SWINGN KANK2
ANGPTL8 LINC00552 GRK1 TMEM255B GAS6-AS1 ATP4B ZNF700 ZNF439 ZNF69 DZIP1 CCDC158 CLDN10-AS1 MIR181D BRME1 MIR23AHG MIR23A MIR27A NANOS3 MIR181C MIR24-2 C19orf53 CLDN10 HS6ST3 SCFD2 CHAMP1
ICAM3 TEX29 TYK2 VGLL3 MRI1 YJU2B GPR180 RASAL3 SHROOM3 ZNF20 ZNF788P ZNF625-ZNF20 ZNF441 ZNF833P ZNF823 WDR83 DHPS WDR83OS MAN2B1 SNORD41 FBXW9 TRIR GET3 TNPO2 UGGT2
DOCK6 ZNF564 ZNF44 ADGRE5 ZNF491 ZNF440 ZSWIM4 BRD4 EPHX3 DNASE2 SP140L BEST2 HOOK2 DNAJC3 DCT TGDS AKAP8 AKAP8L WIZ MIR1470 SOX21 STX10 IER2 NACC1 LYL1
TRMT1 CDC16 UPF3A GPC6-AS2 OR7C2 ZNF442 ZNF563 ZNF709 FARSA GCDH SYCE2 KLF1 MAST1 RTBDN ABCC4 CALR GADD45GIP1 RAD23A PRDX2 RNASEH2A JUNB ADGRE3 PDE4A SLC1A6 ZNF799
LINC00607 TEKTL1 LINC01002 DAND5 ZNF443 NOTCH3 CACNA1A AHRR SLC9A3-OT1 MIR4456 EXOC3-AS1 EXOC3 SLC9A3 DDX39A GPC5-AS1 ING1 NFIX CASP14 SPACA7 SCN3A SOX1 RNF113B SYDE1 HACL2 NAXD
CARS2 RASA3 RNU6-35P OR1I1 TUBGCP3 MIR3170 SLC38A11 MCF2L IPO5 RAB20 TUSC7 PCCA-AS1 TMTC4 KIT ATP11AUN ARGLU1-DT LINC00443 ARGLU1 EFNB2 GGACT SLC15A1 STK24 CEP72 ZIC2 ZIC5

Low copy number (308):
SLC7A6, MEGF6, CSNK1A1, SMPD3, PLA2G15, SLC7A6OS, FAM27C, NEK6, LPAR6, PHF13, THAP3, DNAJC11, TRIM58, JADE2, ZNF516, S100B, DENND10, FAM86DP, TAS1R1, MIR4689, NOL9, PLEKHG5, TNFRSF25, MIR4252, HES2,
ESPN, ABCC6, TLL1, MIR4417, PRH1-PRR4, CAMTA1, ZFP90, PRMT7, GPR153, RPL22, HES3, RNF207, ICMT, HRH2, SPSB1, APOL1, CARD19, ATG7, CHD5, KCNAB2, ACOT7, ZBTB48, VAMP3, RB1, H6PD,
SLC45A1, OBSCN, LOC284661, CTNNBIP1, NMNAT1, LZIC, RBP7, KLHL21, UTS2, KANK3, FOXN3, UBE4B, TPRG1L, WRAP73, DFFB, LRRC47, C1orf174, LINC01346, LINC01134, GFOD3P, SMIM1, PTBP3, TNFRSF9, PER3, TRPM1,
PARK7, ERRFI1, RNF103, CCDC27, CYTOR, DDT, TEX26, NPHP4, KCNK3, SNX9, DDTL, ANGPT2, PCCB, IRF2, USP7, CEP104, PRKY, AMELY, GSG1L, GSTT2B, TBL1Y, AJAP1, TENM4, TTTY16, SLC12A7,
RERE, TP73, ANK3, MCPH1, RBMY2FP, TTTY5, TTTY12, DDX3Y, CLSTN1, CDC42BPA, PRDM16, SNTG1, CARHSP1, WASF3, TMEM130, MIR3609, ASAP2, MYH9, SYNE1, OR4F4, NLGN4Y, NLGN4Y-AS1, TMSB4Y, RBMY3AP, TRRAP,
PLXNA4, RIMS1, IRGM, KIF26B, UPK3B, ZNF300, GPX3, ZNF300P1, SLC36A2, GM2A, CCDC69, TNIP1, HBEGF, TBC1D3B, TTTY20, TSPY1, TSPY8, PCDHB2, SLC25A2, TAF7, PCDHB4, PCDHB6, PCDHB5, PCDHB19P, PCDHB18P,
PCDHB15, PCDHB14, PCDHB1, PCDHGB8P, SLC4A9, IK, DND1, NDUFA2, CD14, TMCO6, WDR55, MIR3655, EIF4EBP3, SLC35A4, APBB3, SRA1, ETF1, SNORD63, HSPA9, WNT8A, CDC23, KIF20A, FAM53C, PURA, IGIP,
REEP2, HDAC3, RELL2, FCHSD1, ARAP3, LOC100505658, ATOX1, ADAM5, PCDHB17P, VTRNA1-3, VTRNA1-1, PCDHB3, PCDHA13, PCDHA12, PCDHAC1, PCDHAC2, PCDHB16, FAM197Y2, FAM197Y5, SLC36A1, ADAM3A, LNX2, HARS2, ZMAT2, HARS1,
GFRA3, CDC25C, KDM3B, SNORA74A, SNHG4, EGR1, CYSTM1, PFDN1, SPARC, PCDHB7, PCDHB8, VTRNA1-2, ECSCR, CD74, TCOF1, RPS14, ARSI, CAMK2A, MYOZ3, PCDHB11, PCDHB13, PCDHB12, RBM22, ARHGEF37, HMGXB3,
SLC26A2, TIGD6, PDE6A, LOC145837, RPLP1, KIF23, IGDCC3, SKOR1, CLN6, CALML4, ANKHD1-EIF4EBP3, ANKHD1, SNAPC5, SNORD16, SNORD18B, SNORD18A, SNORD18C, RPL4, BRD8, NME5, FAM13B, PKD2L2, MYOT, G3BP1, PARP16,
SCARNA14, SPRY4, DIAPH1, TIPIN, GNPDA1, RNF14, IGDCC4, SPESP1, C15orf61, IQCH-AS1, LCTL, PCDH1, LOC729080, ANP32A-IT1, MIR4312, NPY6RP, STING1, MZB1, PROB1, SLC23A1, SPATA24, RAB11A, CDX1, PCDHB9, SYNPO,
DCTN4, PCDHB10, FEM1B, SMIM3, MIR4511, DENND4A, OBP2A, LCN1, LINC01502, PAEP, NDFIP1, CILP, MAP2K5, CLPX, AAGAB, HNRNPA0, DPP8, EWSAT1, PCDH12, DIS3L, SOHLH1, LCN9, CRTC3, GLCE, DNAJC18,
IQCH, SLC6A7, SMAD6, MIR4311, NDST1, SLC24A1, NR2E3, TMEM250
